Organism: Drosophila melanogaster
Source: FlyEnrichr library GO Biological Process 2018
Set type: genes annotated to a Gene Ontology biological process

Genes (42):
- al (aristaless)
- aos (argos)
- ato (atonal)
- Axn (Axin)
- B-H1 (BarH1)
- B-H2 (BarH2)
- bab1 (bric a brac 1)
- bab2 (bric a brac 2)
- babo (baboon)
- C15 (C15)
- ck (crinkled)
- Diap1 (Death-associated inhibitor of apoptosis 1)
- Delta (delta)
- dpp (decapentaplegic)
- Egfr (Epidermal growth factor receptor)
- ey (eyeless)
- eya (eyes absent)
- f (forked)
- fry (furry)
- fzr (fizzy-related)
- hid (head involution defective)
- hop (hopscotch)
- hyd (hyperplastic discs)
- N (Notch)
- oc (ocelliless)
- opa (odd paired)
- pnt (pointed)
- Poxn (Pox neuro)
- ptc (patched)
- Ras85D (Ras oncogene at 85D)
- Rca1 (Regulator of cyclin A1)
- rux (roughex)
- sha (shavenoid)
- smo (smoothened)
- sn (singed)
- so (sine oculis)
- sqa (spaghetti-squash activator)
- ss (spineless)
- Stat92E (Signal-transducer and activator of transcription protein at 92E)
- trc (tricornered)
- upd1 (unpaired 1)
- zip (zipper)

Gene list: eye-antennal disc morphogenesis (GO:0007455)
